nutrient uptake: increased rate (L-citrulline)
Saccharomyces cerevisiae S288C, Saccharomyces Genome Database phenotype annotations

Parent terms: is a nutrient uptake: increased rate

Genes whose perturbation gives this phenotype (1):
- AUA1 (Aua1p): dominant negative, classical genetics PMID:8497191
